EIN3 (AT3G20770)
Arabidopsis thaliana, AGRIS AtRegNet

Confirmed direct targets, activated, PMID 26134166 (1):
- AT4G32330 (TPX2 (targeting protein for Xklp2) protein family)

Unconfirmed direct targets, activated, PMID 9851977 (1):
ERF1
